Organism: Macaca mulatta
Source: Gene Ontology annotations
Aspect: cellular component
Evidence codes: IEA electronic annotation

Genes annotated directly (4):
- CTBP2 (C-terminal binding protein 2): located in, IEA
- DIAPH3 (diaphanous related formin 3): is active in, IEA
- NPHP4 (nephrocystin 4): located in, IEA
- SNAP25 (synaptosome associated protein 25): located in, IEA

Further genes annotated to more specific terms (12):
ATP2B1, ATP2B2, BSN, CACNA1D, CACNB2, CLTC, CPLX3, DAG1, EGFLAM, MYO6, PACSIN1, SH3GL2

GO term: ribbon synapse
Type of synapse characterized by an electron-dense ribbon, lamella (bar) or spherical body in the presynaptic process cytoplasm.
Identifier: GO:0097470
Synonyms: synapsis fasciolaris
Parent terms: is a synapse
Child terms with annotated genes: cochlear hair cell ribbon synapse (3); photoreceptor ribbon synapse (10)
